Organism: Caenorhabditis elegans
Source: WormEnrichr library Coexpression Predicted GO Biological Process 2018
Set type: genes predicted for the term from their co-expression with genes already linked to it

Genes (200):
dop-6, gpcp-1, sad-1, lin-59, unc-58, plx-2, lgc-58, egl-2, lgc-46, pkc-1, tpa-1, unc-103, F54C9.7, unc-41, mec-4, gcy-15, jph-1, twk-29, gar-1, amt-2, acr-5, hda-4, mod-1, npr-3, tax-6,
slo-1, daf-37, lgc-57, daf-5, ubc-17, ser-3, dop-1, cpna-4, snt-3, grk-2, flp-18, lite-1, cdka-1, exp-1, ncx-4, npr-16, rimb-1, tag-180, unc-68, pde-6, tyra-3, nlp-14, aat-5, dyn-1, glc-3,
rbf-1, lgc-50, gap-1, kin-1, kcnl-2, egl-47, mgl-3, snt-4, scd-2, frm-3, ser-7, mnk-1, fbxl-1, trp-1, mgl-2, jnk-1, egl-10, npr-14, cpna-5, flp-1, cfi-1, unc-49, olrn-1, rga-6, cca-1,
unc-31, tmc-1, dgk-1, acy-2, unc-44, ser-4, dop-3, che-12, ida-1, che-3, unc-80, F10E7.9, M03C11.1, madd-4, cal-4, K11H12.9, unc-53, unc-9, dkf-2, cab-1, unc-25, eat-4, gpa-2, acy-1, sbt-1,
klu-2, qui-1, cmk-1, lad-2, unc-43, egl-8, cha-1, sol-1, fmi-1, kvs-1, gpa-3, rab-3, tom-1, hif-1, mec-18, rab-37, trk-1, dop-5, stn-1, flp-7, npr-27, unc-2, camt-1, plc-1, clip-1,
twk-39, unc-79, unc-16, bug-1, sma-9, acr-19, lgc-56, egl-19, tbc-8, K09E9.4, marc-5, ccb-1, nca-2, pdfr-1, glr-5, unc-36, dop-2, zfh-2, unc-13, mef-2, npr-18, odr-10, unc-14, amt-3, aex-3,
irk-1, lgc-41, ckr-2, abts-3, odr-3, snn-1, lin-2, unc-73, cccp-1, pde-3, gbb-2, ckk-1, unc-77, nhr-6, snt-5, mec-1, F21D12.3, ptp-3, gpa-7, mapk-15, unc-10, twk-43, ace-2, gpa-14, cho-1,
trp-2, syd-1, flp-9, pde-1, lgc-31, nlp-1, lron-14, unc-18, egl-21, gbb-1, twk-7, daf-4, lin-14, ist-1, kcc-2, lgc-39, unc-7, slo-2, gar-2, acr-6, ptl-1, pde-4, unc-64, twk-17, tbc-16

Gene list: positive regulation of cellular component biogenesis (GO:0044089)
